adenocarcinoma
Drosophila melanogaster, Alliance of Genome Resources disease annotations

A carcinoma that has material basis in abnormally proliferating cells, derives from epithelial cells, which originate in glandular tissue.

Identifier: DOID:299
Synonyms: adenocarcinomas; basal cell adenocarcinoma; basal cell adenocarcinomas; oxyphilic adenocarcinoma; oxyphilic adenocarcinomas
Parent terms: is a carcinoma
Child terms with annotated genes: colorectal adenocarcinoma (100); large intestine adenocarcinoma (62); breast lobular carcinoma (5); thyroid gland adenocarcinoma (30); pancreatic endocrine carcinoma (9); prostate adenocarcinoma (24); endometrial adenocarcinoma (19); acinar cell carcinoma (4); mucinous adenocarcinoma (5); cystadenocarcinoma (5); papillary adenocarcinoma (27); breast adenocarcinoma (11); signet ring cell adenocarcinoma (3); gallbladder adenocarcinoma (9); choriocarcinoma (17); cervical adenocarcinoma (3); ovary adenocarcinoma (12); gastric adenocarcinoma (34); lung adenocarcinoma (131); adrenocortical carcinoma (1); pancreatic adenocarcinoma (41); renal cell carcinoma (135); clear cell adenocarcinoma (2); adenosquamous carcinoma (3); bile duct adenocarcinoma (68); small intestine adenocarcinoma (1); esophagus adenocarcinoma (38); tubular adenocarcinoma (3); hepatocellular carcinoma (341); Ductal Carcinoma (151)
Further genes annotated only to more specific terms: 636
Evidence codes: IEA electronic annotation

Associated genes (18):
- agt (O-6-alkylguanine-DNA alkyltransferase): implicated via orthology, IEA based on MGMT (Hsa)
- Apc (APC-like): implicated via orthology, IEA based on APC (Hsa)
- Apc2 (Adenomatous polyposis coli 2): implicated via orthology, IEA based on APC (Hsa)
- CG10602 (uncharacterized protein): marker via orthology, IEA based on Lta4h (Rno)
- Ctns (Cystinosin): implicated via orthology, IEA based on ERS1 (Sce)
- Eno (Enolase): marker via orthology, IEA based on ENO2 (Hsa)
- Ho (Heme oxygenase): implicated via orthology, IEA based on HMOX1 (Hsa)
- Hsp83 (Heat shock protein 83): implicated via orthology, IEA based on Hsp90aa1 (Rno)
- l(2)gl (lethal (2) giant larvae): implicated, CEA (P{GD4047}unspecified|P{UAS-Ras85D.V12.U}unspecified) PMID:27437768; CEA (P{GD4047}unspecified|P{TRiP.JF02172}unspecified|P{UAS-Ras85D) PMID:27437768; CEA (PBac{WH}wupA<f06492>|P{GD4047}unspecified|P{UAS-Ras85D.V12.U) PMID:27437768
- mil (milkah): marker via orthology, IEA based on NAP1L1 (Hsa)
- Mnn1 (Menin 1): implicated via orthology, IEA based on MEN1 (Hsa)
- N (Notch): implicated, CEA (PBac{WH}wupA<f06492>|P{UAS-N.CA.U}unspecified) PMID:27437768; CEA (P{UAS-N.CA.U}unspecified) PMID:27437768
- Nap1 (Nucleosome assembly protein 1): marker via orthology, IEA based on NAP1L1 (Hsa)
- Ras85D (Ras oncogene at 85D): implicated, CEA (P{GD4047}unspecified|P{UAS-Ras85D.V12.U}unspecified) PMID:27437768; CEA (P{GD4047}unspecified|P{TRiP.JF02172}unspecified|P{UAS-Ras85D) PMID:27437768; CEA (PBac{WH}wupA<f06492>|P{GD4047}unspecified|P{UAS-Ras85D.V12.U) PMID:27437768
- Sk1 (Sphingosine kinase 1): marker via orthology, IEA based on Sphk1 (Rno)
- Sk2 (Sphingosine kinase 2): marker via orthology, IEA based on Sphk1 (Rno)
- wmd (wing morphogenesis defect): implicated via orthology, IEA based on STRAP (Hsa)
- wupA (wings up A): implicated, CEA (PBac{WH}wupA<f06492>|P{UAS-N.CA.U}unspecified) PMID:27437768; CEA (P{GD4047}unspecified|P{TRiP.JF02172}unspecified|P{UAS-Ras85D) PMID:27437768; CEA (PBac{WH}wupA<f06492>|P{GD4047}unspecified|P{UAS-Ras85D.V12.U) PMID:27437768; 1 more
